# HP_GLOBAL_BRAIN_ATROPHY

Organism: Homo sapiens
Source: MSigDB 2026.2.Hs, Human Phenotype Ontology

Global brain atrophy. Unlocalized atrophy of the brain with decreased total brain matter volume and increased ventricular size. [https://orcid.org/0009-0006-4530-3154]

Members (80):
- ALG13 (ALG13 UDP-N-acetylglucosaminyltransferase subunit)
- NAXE (NAD(P)HX epimerase)
- SON (SON DNA and RNA binding protein)
- TRA2B (transformer 2 beta homolog)
- CYLD (CYLD lysine 63 deubiquitinase)
- SCN2A (sodium voltage-gated channel alpha subunit 2)
- SCN1A (sodium voltage-gated channel alpha subunit 1)
- SCN9A (sodium voltage-gated channel alpha subunit 9)
- ASNS (asparagine synthetase (glutamine-hydrolyzing))
- NUP214 (nucleoporin 214)
- ERCC6 (ERCC excision repair 6, chromatin remodeling factor)
- ABCD1 (ATP binding cassette subfamily D member 1)
- SPOUT1 (SPOUT domain containing methyltransferase 1)
- RAB3GAP2 (RAB3 GTPase activating non-catalytic protein subunit 2)
- ACTL6B (actin like 6B)
- SCN1B (sodium voltage-gated channel beta subunit 1)
- TXN2 (thioredoxin 2)
- RNU4-2 (RNA, U4 small nuclear 2)
- SUCLA2 (succinate-CoA ligase ADP-forming subunit beta)
- PLA2G6 (phospholipase A2 group VI)
- WARS2 (tryptophanyl tRNA synthetase 2, mitochondrial)
- TARDBP (TAR DNA binding protein)
- LYRM7 (LYR motif containing 7)
- AGTPBP1 (ATP/GTP binding carboxypeptidase 1)
- RNF113A (ring finger protein 113A)
- PIGT (phosphatidylinositol glycan anchor biosynthesis class T)
- ASL (argininosuccinate lyase)
- PNPO (pyridoxamine 5'-phosphate oxidase)
- TIMM8A (translocase of inner mitochondrial membrane 8A)
- RCC1 (regulator of chromosome condensation 1)
- CYB5R3 (cytochrome b5 reductase 3)
- UNC80 (unc-80 subunit of NALCN channel complex)
- COPB1 (coat protein complex I subunit beta 1)
- TBCK (TBC1 domain containing kinase)
- WDR81 (WD repeat domain 81)
- FBXL4 (F-box and leucine rich repeat protein 4)
- DPAGT1 (dolichyl-phosphate N-acetylglucosaminephosphotransferase 1)
- SNF8 (SNF8 subunit of ESCRT-II)
- PCDH19 (protocadherin 19)
- AIMP1 (aminoacyl tRNA synthetase complex interacting multifunctional protein 1)
- CAD (carbamoyl-phosphate synthetase 2, aspartate transcarbamylase, and dihydroorotase)
- ARX (aristaless related homeobox)
- ST3GAL5 (ST3 beta-galactoside alpha-2,3-sialyltransferase 5)
- TDP1 (tyrosyl-DNA phosphodiesterase 1)
- PYCR2 (pyrroline-5-carboxylate reductase 2)
- CARS2 (cysteinyl-tRNA synthetase 2, mitochondrial)
- GFM1 (G elongation factor mitochondrial 1)
- SNAPIN (SNAP associated protein)
- SQSTM1 (sequestosome 1)
- TANGO2 (transport and golgi organization 2 homolog)
- CHCHD10 (coiled-coil-helix-coiled-coil-helix domain containing 10)
- PRNP (prion protein (Kanno blood group))
- TPK1 (thiamin pyrophosphokinase 1)
- MCCC1 (methylcrotonyl-CoA carboxylase subunit 1)
- JKAMP (JNK1/MAPK8 associated membrane protein)
- PLP1 (proteolipid protein 1)
- GABRG2 (gamma-aminobutyric acid type A receptor subunit gamma2)
- CYP27A1 (cytochrome P450 family 27 subfamily A member 1)
- PANK2 (pantothenate kinase 2)
- VARS1 (valyl-tRNA synthetase 1)
- SMG9 (SMG9 nonsense mediated mRNA decay factor)
- FUS (FUS DNA/RNA binding protein)
- PSAP (prosaposin)
- DOHH (deoxyhypusine hydroxylase)
- PUF60 (poly(U) binding splicing factor 60)
- CYB5A (cytochrome b5 type A)
- GTF3C3 (general transcription factor IIIC subunit 3)
- SATB1 (SATB homeobox 1)
- CSF1R (colony stimulating factor 1 receptor)
- DHCR7 (7-dehydrocholesterol reductase)
- VCP (valosin containing protein)
- SNCA (synuclein alpha)
- GABRA1 (gamma-aminobutyric acid type A receptor subunit alpha1)
- GNB1 (G protein subunit beta 1)
- OTUD5 (OTU deubiquitinase 5)
- AFG2A (AAA ATPase AFG2A)
- L2HGDH (L-2-hydroxyglutarate dehydrogenase)
- ALG9 (ALG9 alpha-1,2-mannosyltransferase)
- RRP12 (ribosomal RNA processing 12 homolog)
- TBK1 (TANK binding kinase 1)

Exact source: HP:0002283
